Organism: Homo sapiens
Source: TFLink, small- and large-scale evidence (part 3 of 5)

Targets, continued:
FBXO28, RPL37A, TUT4, MORN1, CDH26, SLC25A33, NEK4, TCERG1L, NCKAP1, LMBR1L, TUBD1, CLDN1, KRT10-AS1, LAMA3, FCRLA, NECAP2, GUCD1, RNASEK, CCDC93, EDC4, MAPK8, SPAST, ETV1, BAIAP3, POLR3A,
CBX1, GPBP1L1, PRR14, FADS3, ZKSCAN2, KERA, MYO1H, RPN2, PER3, CCDC141, SLCO4A1, NF1, PIK3CA, RHCG, HYKK, PYM1, NGEF, TNFRSF19, DSCC1, SACK1F, ZNF780B, SRD5A1, NADK2, HSD3B7, SRSF3,
SMPD2, SF1, DXO, TOR1B, MLIP, SPIN4, PRR14L, OR10H3, TLK1, TEX50, NUBP1, SPRR1B, GNAZ, FZD7, INO80B-WBP1, SHC4, SDHAF4, ATXN7L2, BBX, ZNF671, MAVS, NEMF, CTDNEP1, MATK, ANLN,
SNX16, NKD2, POU2F2, KRT13, CHCHD3, UQCC5, ANKIB1, SERTAD1, EVI2A, CPSF3, HUWE1, PIP5KL1, ZMYND10, PLCD1, MRPL47, CLMP, PEX19, EIF1B, SNX25, BMP7, INO80D, HAUS6, CCN5, FAAP24, NRN1L,
MBD4, IGSF8, CTTN, ZNF574, DACH2, RRAGA, WDR11, ACSS1, NOX1, MAP7D2, CDKN2D, NDUFA9, TWNK, LAMA1, BIN3, TMEM106B, TSN, ZNF57, IL17RB, HIF1AN, CLYBL, DNAH7, NCBP3, MAPK4, PLK4,
PER2, NSUN7, GSAP, DAPK1, PTRH1, SRARP, ZUP1, CA14, SNAI1, SLC52A2, ASCC3, EPB41L5, CDK11B, MSH3, MPC2, RNF121, HAUS4, LBX2, ATP9B, XDH, ZFR, DYRK1A, S100A12, FASTKD3, NFATC4,
ZFY, RAB30, AGT, RTL10, URM1, IMMP2L, THTPA, APELA, SPATA20, PNN, CENPP, B3GNT5, PRSS23, TRMT112, SF3A3, SCAF11, ARHGEF17, NXPH4, GON7, SNRNP200, MRC2, CHMP4B, UBTD2, ZNF592, FCN1,
YES1, ARHGAP22, HDHD3, RNGTT, MB21D2, IHH, C18orf21, ATG4D, MYO16, ERGIC3, IRAK1BP1, TFDP2, CELF3, COL9A3, LRIT1, TRMT44, BICD1, CDC14A, GALK1, DNAJB9, MPG, STRBP, DRC3, DDX55, GJC1,
PCDHB2, CPLX1, NAGA, SUB1, NAT8, H2AP, AP5Z1, PTPRC, UBE2V1, PTPN2, LRRC57, SRSF11, ASAP2, ITGB3BP, ZNF843, PRPF39, NUDT6, DDOST, MYL6, SPC24, MYBL1, MFGE8, REEP6, PPP2R3C, MIGA2,
BICC1, LZTFL1, CPS1, USE1, PCDHA13, EFHC2, SOAT2, SEC61A1, ATP6V0A1, PA2G4, SRPRB, MORN4, DQX1, SHF, ADCY6, ZBTB8A, NTAQ1, AMDHD2, YBX2, TLR5, SARM1, LIPC, CEACAM8, CCK, RBSN,
COL14A1, RSPH4A, NDUFAF2, GOLGA3, TFEB, HINT1, SLC22A4, C12orf42, TAS1R1, MMP26, ARRB1, GNPTAB, UPB1, GOLGA7, RPLP0, PTPRU, EPHB2, TXNDC15, RNF103, HIGD2A, TYW1, LEKR1, GSDMC, ITGB2, PCDHGB7,
PDCD6, ZFP91, BRPF1, TXNRD3, ZNF33A, ZNF253, CPNE1, EIF4E3, OPN3, UBR3, TRAV9-2, TRAJ29, BAIAP2, PQBP1, CNNM2, ZNF442, PRKCE, STK24, DNAJC28, MYO1E, NEK6, ARMC7, COPB2, HS3ST3B1, SLC35D4,
PXN, CAGE1, TCAP, SRA1, PSG4, NEK9, MAP2K1, AGO2, DLX6, GPS2, HIPK2, ATIC, ZC3H7B, CEP290, FEM1B, WTIP, TRBV30, DNAH14, ITGA4, UBE4A, EVA1B, DNASE1L1, OLFM1, RFC2, ZNF689,
ACSM3, MYO7B, EMP2, PFDN5, IRS2, MTMR4, MAPK7, ANAPC15, XKR6, SOX5, ZBED8, ZNF138, OS9, CCDC30, URB1, FAH, PRIMA1, CALCR, RCHY1, H2AC7, L3MBTL1, UBQLNL, PTPRB, FANCE, TYRO3,
RFX5, GPATCH3, UGT1A1, GCNT1, PI4K2B, SLC25A44, DPPA2, PAK1IP1, TSPAN5, KIF14, KLHDC10, LPCAT1, CCDC83, LYRM1, PRKAG3, SUMO2, AQP7, AAGAB, BICDL1, BFSP2, ARHGEF11, PDE3B, OFD1, TMEM271, TSSK3,
POLR3K, AMMECR1L, FBXW9, TGS1, SRD5A3, SERPINE3, IL15RA, FUT6, ADGRF5, MYO6, DPY19L3, TMED3, ZNF75A, PCMTD2, ERICH6, WDR46, TBC1D10A, YIPF2, POLR1H, CRYGS, PECR, REV3L, RUVBL2, RINT1, TAFA3,
TSLIG3B, TMEM17, CALM3, TRIM24, PABIR2, ZNF331, UBE3B, ZNF615, NFE2L1, GBP4, KRABD2, PRKAB1, HNRNPH2, KLF16, CLPSL2, ISLR2, CSF2, PRPF38A, LAPTM5, CNN2, PAXIP1, SEC14L4, CRHR1, ARHGEF16, FAM117A,
CCT8, FOSL1, ZNF816, ATXN10, FSTL5, ID1, PRMT2IP, PON2, RAB27B, ZNF322, GK, MRRF, ZSCAN22, KNOP1, RFLNA, APOO, LCN12, CDK5, RNF31, SREK1, ACTRT3, ARMC12, SLC37A2, EGLN1, CORO1C,
TRIM22, AFG2A, HDAC9, PSD3, SNX29, PRIM2, HHEX, CFAP36, P2RY12, XRN1, TACSTD2, ABHD17C, CD84, PTPRE, F9, TMEM219, NUDT4B, ZDHHC14, TPRN, PRAF2, SDR39U1, CIC, DDX20, SLC2A3, TSEN54,
PAICS, HSF2BP, RLIG1, NOAZFP, RTN4RL1, CBR3, LRRC7, ATOX1, VCAN, SYCN, YTHDC1, CANX, RPRML, KCNH4, STRAP, TYW3, MRPL3, SAP18, NTRK1, CAMKK2, CDH23, FAM43A, SLC16A1, CNOT1, TIMM23,
NAGK, MYH7, NUF2, TIMMDC1, TCF25, MAD2L1BP, MCM9, RNF122, PM20D2, WDR25, KDSR, TOPORS, AIG1, PCGF5, ZNF79, CHCHD6, MICU1, POLR2C, MRTFA, PNMA2, MSH4, FIMP1, SLC35G1, PDK3, RTTN,
POPDC3, NBEAL2, ABI2, TNRC6A, GLB1L2, SERHL2, IGFBP6, SH3BGRL3, PSTPIP1, CYP4A22, CLSTN2, NOB1, UGDH, LNPEP, ZPLD1, LAMB4, NSFL1C, TRIM52, SLC51B, SARS1, ARMH3, IFNGR1, DSTYK, RAET1E, TRADD,
KIAA1958, PCCA, ILDR2, OSBPL11, DAGLA, DDX39A, CCDC13, TMOD1, ABI3, SPP1, AP4M1, ZC2HC1B, PITPNM3, PXDC1, ATPSCKMT, IGLV11-55, SYCE1L, GAMT, ZNF383, SIRT2, SLC35E2A, C14orf39, ITGB1, MAP3K6, UBE2Q2,
VAMP1, KRI1, PLCG1, GATM, F2RL2, GRHL1, DHDDS, TNFRSF8, ADD3, COMTD1, ACSM4, OSTM1, SIRT7, ANXA4, PKN3, ZNF185, SLC30A1, RNPC3, CCDC106, STK11IP, ZSCAN26, GEN1, MCPH1, GAR1, SPSB1,
RAB3IL1, DNA2, MX1, GPR32, SORT1, PPP4R3A, TREH, ZNF449, GPC4, PXK, HPSE, EAF2, NEIL3, ANKRD13B, C1QL3, PERCC1, DNAI3, HYOU1, RESF1, CDK5RAP2, PIERCE1, LPCAT2, CSNK1A1, EIF6, USB1,
ACAA1, SLFN13, ASAP1, MOB3C, GLRX2, C1orf94, RPL34, SIGMAR1, SLF2, S100A16, ULBP3, CD40LG, UBB, RAB32, PLS1, PRKCA, GZMB, ABHD6, GRPR, SLC25A39, USP36, RELL2, FAM47E, SCX, HNRNPF,
CACNA1F, SCD, QARS1, ZNF48, EIF3F, C8orf58, CLASP1, HIPK3, KLLN, SIRT4, DNAJC7, SERPINC1, SAT1, RBM48, CAMK2N1, APTX, CD80, NOSIP, ZNF681, NEK8, SLITRK5, AOAH, MITF, ARHGEF7, ZBTB7B,
TMEM8B, DISP2, TACC1, METAP1D, KLF13, PDZD7, ARPC5, MPLKIP, HES6, TSPAN8, GTF3C5, MCL1, ZNF653, EIF5A, TSPAN12, FAM156A, ZNF345, SLC51A, H2AC25, PMVK, OR2M3, SDC2, CSDC2, ZBTB26, CCDC169,
RREB1, THRB, TJP1, SLC66A2, FBXL4, C18orf32, DNAAF8, CLDN16, NAT10, ITM2C, DUSP14, CCBE1, BCL2L12, OSGIN2, QTMAN, ZBED1, FOXJ2, LAPTM4A, HMSD, FAU, IL20RA, DNAL4, GALNT12, GBF1, UPK2,
COL1A2, SLC39A3, MCM4, ZRANB2, BTBD2, ZNF226, RFK, PLAG1, EEF1AKMT3, CPXM1, JAK3, DAB2IP, LMNB1, ARX, ZNF670-ZNF695, GARIN5A, KDELR1, KIF12, MRPS18B, SCAND3, STAG1, SPPL2A, SNX20, DESI1, MANSC1,
GLS, AP1S3, SNIP1, APOM, DMXL2, KLHL36, AZI2, FCRL4, H4C1, CLCN5, PYCR2, NAF1, ANKRD34A, C1orf35, AGPAT1, LTO1, TRIM35, RAB11B, LCN15, OR2F2, FAM20C, ZNF530, PDS5B, SH2D3A, RPS3,
ZNF644, XYLT1, PXMP2, NUDT13, ARHGAP42, KANSL2, MAP1B, GTF2E2, VIL1, RIMS1, NMUR2, ERF, HOXB5, RNLS, SPACA9, MRPL1, RMND1, DAAM1, MAP9, FLVCR2, POLR1G, RPF2, RAB21, SPTBN2, CLUL1,
UBE2J1, BZW2, ODAD1, PLCXD1, CFHR3, HNMT, PPP1R3B, RBM6, LGR6, KLRF2, AHCYL2, TEC, CHEK1, SRSF5, FGF19, COBL, E4F1, P2RX4, DKC1, PLEKHA8, UBQLN2, PDE10A, AGER, IKBIP, IFNGR2,
NEBL, MRPL53, FBXL3, SH2B3, RPS25, CORO2A, SERAC1, METTL9, CGGBP1, SCD5, ZBTB34, MYH9, NUDCD2, MUC5B, DBNDD1, PRORP, MCAM, DOT1L, WWTR1, ZNF852, DUSP1, CSNK2A1, EIF1AY, TAS2R14, NRN1,
FOXA2, DHRS9, IMMP1L, REV1, SCARA5, UBXN10, TECPR1, SCRN3, PPP1R13L, GLRX3, LUZP6, SETD3, ME1, NCSTN, CD109, INPP5B, PRKAR2A, SMIM13, BOD1, SLC13A2, OR52B6, CXCL9, BTBD17, SIAH1, BATF,
C1orf74, DNAJB4, PKDCC, CTNND2, TRIML2, ARVCF, ATPAF1, PLCB1, MTMR7, PRMT6, COL4A4, CYP8B1, METTL25, TEX15, CRLF2, SLC25A27, RIGI, SPACA5, DDX3X, FILIP1L, JUN, GZMK, FUOM, ST8SIA4, ANKRD45,
RAB12, ZNF786, LRRC71, TMTC3, SREBF1, PRICKLE2, ZNF713, PBX3, TCEA2, ERMARD, RNF7, SMC2, PLTP, SERTAD4, EXOSC2, VARS2, PTPRG, DUSP4, HIF1A, TIMCC, SPDYA, TRMT1L, ELAVL1, POP5, SENP3-EIF4A1,
SNX22, RAB5C, PLD3, MCU, MTHFS, MAPDA, OAF, GALT, JAKMIP2, FIRRM, SYBU, ZNF665, GLI2, SP140, PRC1, DNM2, FOXK2, ZC3H12C, NEDD1, UBA3, GPRC5A, RNF146, CFHR5, DPP8, COL8A1,
VCL, DKK1, SNAPC4, SMAP1, RASSF6, EFHC1, SPATC1L, PSMC4, KDM6B, FAM199X, C1orf105, SKAP1, HUS1B, H3-4, GLRX5, ZDHHC5, SCN4B, PGLYRP4, LIN28A, SYT6, ROMO1, TRAPPC1, CT62, TTLL7, SSU72,
RPS2, GPC5, HHIP, PIWIL2, B2M, ZBTB12, ZSCAN18, ORAI3, C22orf23, BANK1, SIM2, DEXI, PHLDB2, GDPD4, KCND3, CUTC, GCKR, CCDC68, CIB4, SCAMP1, ARMCX5, ZNF417, TMEM158, ZNF207, ZNF268,
NDRG4, REXO2, ATF7, NUFIP2, LDLRAD4, ZNF24, CFAP210, FUT5, WASHC2C, STRADB, CP, WDR76, MRPS30, ARAP3, SYAP1, TEKT1, BECN1, MAMDC4, BSX, MED6, A1CF, CEP126, ATP5F1E, EPN3, METTL2B,
NIPSNAP1, MAGEF1, PC, WDCP, ZNF134, RBBP5, TMA7, RAPGEFL1, TIPARP, MYRF, TAPT1, HADHA, GRSF1, ZNF554, GATAD1, KDM4D, MGA, TBXAS1, ZNF280D, ANKRD40, SLC35B3, TOP3B, HIP1, TBC1D12, APC,
SLC12A8, FUNDC1, HEG1, SIVA1, GALNT2, SH3KBP1, ZNF589, FAM3C, ARL6, OTUD7A, TNFRSF12A, VSIG8, ATXN7, ZNF678, NDUFA6, TMEM97, BRAF, DNAAF6, MYL11, MRPS27, SOAT1, SEBOX, IDE, NTSR2, GGCT,
CALHM3, CERT1, POLB, CDK9, PRDM16, VPS8, ANKMY1, DNAJC25, NRAS, PIN1, ANO5, ATE1, ZDHHC24, ROM1, TCERG1, ICAM4, TMEM68, MBTD1, CXCL2, BUD13, TBC1D17, PALM2AKAP2, KCNF1, WDR26, VARS1,
SRCAP, VWA3A, PRPS1, NLRP14, LRPAP1, SPATA33, CABP2, P3H4, TYSND1, IQGAP3, KMT2A, KCTD16, ZNF529, PPM1F, BORCS7, HOMEZ, TET2, LRP2, COQ2, VAV3, B3GALT1, CNOT3, RC3H1, TRERF1, MAPRE1,
DNM1L, FDX2, HCFC1R1, DMRTC2, SLIRP, INTS3, MTHFR, FIGNL1, KAT2B, ZBED3, AQP1, ZNF625-ZNF20, PIGY, REXO5, ZFP62, RBMX2, EHHADH, TRDV3, CCDC126, CRYL1, PAFAH1B3, GLRA1, ZFAND2A, COA6, LMO2,
FAM169A, TMEM156, SLC14A1, SNX31, ZNF770, RAPGEF1, ZNF470, SCLY, ACTL7A, UGT1A3, SPHK2, SPP2, MTF2, GPR183, MISO1, ZNF800, RYR2, CNTNAP5, IGLV10-54, MRPS9, ZNF174, ISL2, TGM5, FKBP3, CEP295,
FBRS, ZSCAN5B, ESRRA, LRRC34, DUSP9, IGDCC4, FAM151A, ZNF790, AIFM3, SMG5, HID1, WDR24, BDH1, INSL6, LRRC45, CYP4V2, SLC4A4, CEP131, MORF4L2, ERO1B, VPS28, C22orf31, CYP26A1, PLXNA2, MYO9A,
UQCRQ, TEX54, LRCH1, C21orf91, POLR2F, TMEM89, XPOT, NDUFS7, PLAAT2, ADAMTS2, C20orf96, GLG1, RSL24D1, MPHOSPH6, ZDHHC21, AKAP1, MIS18A, NUAK2, AHSA1, CEBPZOS, RUFY3, ZBTB1, GUCY1A2, PON3, HDLBP,
LAYN, SH3YL1, UBXN1, TMLHE, LILRB3, FEM1C, GPR21, CLEC19A, ADAMTS9, CLDN19, OLA1, LMBR1, NR2F6, SYNJ2BP, CTSH, IL5, CDHR2, SPMIP8, WASF3, KIAA2012, SLC24A1, ACVR1B, PVALB, SSH2, SPRY4,
MCCC1, CLPB, KCNN3, ARMC10, FBF1, RDH12, RUNDC1, TMEM69, MLF2, TP53INP2, GPAT4, MRPL4, UQCR11, IFT80, PAOX, MSLN, CNTNAP2, CYP1A1, B3GNT6, RBKS, BEST1, ETS2, PTGER4, FRS3, TOMM6,
FUS, CYRIA, ADAMTS18, ABCD2, MMD, PEX13, CRISPLD2, ENPP7, TMEM150B, ZNHIT6, NMUR1, F2RL1, FMO1, C1orf159, GPN1, TRIM36, ZNF787, NUGGC, SLC23A1, HMGB2, ALDH16A1, TDRD7, GTF2H3, BORCS7-ASMT, TNFSF9,
IFT70B, TAS1R3, NOC3L, FAM177B, EXPH5, PPP1R13B, ARHGEF2, BRI3BP, PEX14, EPPK1, HOXC9, ATP5F1A, AJAP1, TPRKB, HELLS, SKIC3, RAPH1, SH2B2, PATL1, ETNK1, DUSP3, OR2B11, CSTPP1, POLR3E, CTSA,
COA7, ZNF805, FAN1, CUZD1, FBXL2, VPS36, IER5L, SASS6, DRC5, MED15, MRPS21, VWA5A, DPP7, LIAS, ZNF585A, RNPEPL1, EHF, ROPN1B, MICOS13, NMRK1, FIZ1, SMIM29, JMJD7, HADH, RPLP2,
DCBLD1, MINAR1, KIAA1671, MTRNR2L3, DYNC1H1, UBR2, DVL3, APOBEC3B, NAA16, FAM161B, TAT, MYL10, THRSP, AKAP8, LMNTD1, FLT1, MRTO4, CCDC159, ZMIZ1, KRTAP3-2, NME3, SMIM7, SFSWAP, METTL15, ZBTB10,
MSGN1, KBTBD7, MORN5, SAMD15, GNPAT, H2AC12, BHLHE41, TCP11L1, JMJD8, GTPBP4, LYPLAL1, RAET1L, CELF1, WDR20, UBR1, KATNA1, PLPP7, AP3B1, MRPL2, TFAP2A, MIER3, NEDD8, CEP57, TTC3, FLRT2,
GPC3, TNNI2, SCLT1, LAG3, SOD3, LRRC41, EGLN2, ATF7-NPFF, CRYBB1, IL6, SORD, NUDT3, ACSL6, LIN7B, ZNF233, UBQLN1, SNAPC1, ATP1A3, PANK1, PPOX, ZNF285, ALDH5A1, KCNRG, EPHB6, VPS35L,
C5AR2, WT1, CADM2, UBA52, TTC24, MORN2, HSPA6, SLC25A11, ACSL5, TMEM82, TTLL13, COX10, RNF212, GDF2, TLX2, ZFPM2, ATP6V1E1, ARHGAP4, NUSAP1, CYP3A4, EMD, TAF7, UQCC3, ZNF773, APBA1,
DHRS1, NFX1, RIMOC1, TMEM267, TMED2, PSMF1, FOXP4, ZSCAN9, DMBX1, RNASEK-C17orf49, FAAH, TRIB1, PFN1, APOC3, RAB29, HR, PIK3R3, CTNNA1, CFAP74, RPA3, TRBV14, BDKRB1, HAPLN3, CCDC39, BABAM1,
ANGEL2, RPL32, RPUSD2, LRP5, ABTB2, GXYLT2, C3orf49, GEMIN8, SREK1IP1, ZNF521, OTUB1, SUN2, NPAS2, EDN3, TIGD3, HAP1, ALPL, TBR1, ATF7IP2, NEUROD1, SNN, MDH2, SAG, LSM7, NFKBID,
RMDN2, RNF123, SESN3, ANAPC10, ZNF519, PDCD2L, ACVR2A, LY9, IQCF3, KRIT1, RTF1, ECE2, ING2, PARP2, LPAR1, CCHCR1, RASSF10, SH2D7, TOR4A, PPP2R2D, MAPK13, DDR2, CCNQ, TMEM42, HAO2,
IFT70A, FHOD3, ZFYVE28, FKBP5, FLRT3, PRXL2C, SMC6, SPINDOC, APOC1, ARL4C, SYNCRIP, EML6, ADCYAP1, AVPR2, CFAP263, MFSD2B, LAT2, VPS52, HERC3, TRIQK, KRT6A, KRTAP19-3, ENTPD4, NDC1, CD300LD,
ZNF839, OR10H5, PTTG1IP, ITGB1BP2, DENND2B, ILKAP, WFDC3, CALCOCO1, TUBB4A, PRMT2, B9D1, KLHL12, USP2, MERTK, NEDD9, FMNL2, PAK6, GGA1, WNT7B, CARHSP1, ZIM2, GINS2, PARP11, PCDHGC3, TBC1D10C,
ARF1, CDK8, DHTKD1, PPP1R3E, NENF, NFS1, SRSF2, LMF2, ZBTB22, THNSL2, RBPMS, PALM, ATG101, SLC35G2, DIMT1, RABEPK, MTFR2, PTCD3, PLXDC1, ZNF275, DNAAF2, DDX24, AP3S1, TIMP1, SLC24A3,
CNP, HGS, TCEA3, UTP11, SMARCD2, ITGA2B, ATP13A2, EIF3H, TMEM52B, FXR1, COPS3, TIGD2, GOLPH3, CLHC1, RUNDC3A, OTULIN, TMEM120B, FBXL8, SRPK1, TTC28, FNDC5, TECPR2, FCGR2A, NDUFAF7, SNX17,
TNS3, HTR1E, ITGA3, OTOA, SCYGR1, FMN1, OR4C15, FAM151B, CSNK1D, HPN, NINJ1, MED18, TSLP, C5orf34, PRELID3A, PLEKHG2, PET100, CCDC63, DGKA, SDCCAG8, LGSN, MIPOL1, SEMA3E, EOMES, GPR63,
H1-2, SLC67A1-AS, SEPTIN8, VMO1, MAZ, IRF3, GOLT1A, NIBAN1, RCOR2, ANAPC1, CD99L2, B9D2, MACIR, FLNA, CYCS, USP10, TVP23B, KSR2, FURIN, YEATS4, STX7, PRKACA, HLF, CLIC3, STARD10,
YIPF5, SF3A2, METTL26, NOX5, GDF5, ZG16B, SLC39A8, NDST3, CEP20, MYO19, FRMD4A, KCNG1, SWSAP1, PPM1L, APEX1, GRM8, PLPP6, BHLHA15, FCAMR, KATNIP, RASGRP2, HMGN4, PLA2G2E, NTHL1, PPFIA4,
P2RY4, GCC2, ADAMTSL5, RNF170, SCGB1A1, AKIRIN2, MFSD1, UTP4, SLC38A10, SGIP1, DNAJC3, CFAP410, KLHDC3, SLC25A47, KCNE2, ITGAE, MS4A5, HSPBP1, TRAJ27, INTS12, ZNF391, SLC39A9, ZKSCAN8, EME1, GPR162,
EID1, EIF1AX, TBC1D31, EP300, BACE1, NKX2-2, IQSEC3, GXYLT1, TESK2, MAN2A1, STX2, ZFYVE21, ZFYVE19, CNNM3, CIMAP1D, HTATSF1, IL3, SELL, GAL3ST2, NBPF1, PLSCR3, NETO2, GLIPR1L2, PPDPFL, PIGT,
HOXA7, MMP23B, COL10A1, CCR7, SAA2-SAA4, RNF145, MOAP1, HSD17B14, COPS4, DCTPP1, KDR, ARHGEF18, BRME1, RAB2A, CA9, RYBP, PNPLA3, C5orf52, ELP3, PLAU, PRCP, B3GNT3, WDR31, SSR1, NTS,
DRC7, LIPM, SNAPIN, H3C1, TACC3, EMID1, ATXN1, CNOT4, SNCB, SLITRK3, SLC38A9, KCNH6, INTS5, GP6, TM4SF20, ERN2, HS1BP3, THAP5, ADGRL2, PRKACB, GATA6, RUVBL1, ATP5PD, SETD6, CTLA4,
TRAJ4, MBTPS1, TRMU, UBA2, ATP2B2, PRPF8, SLCO5A1, ALDH4A1, NEU1, AMBRA1, GPS1, TBX2, SUGCT, ZNF443, FOXP1, EME2, GRXCR1, MAEA, FGF9, SZRD1, CSPG4, ALG8, FANCD2OS, P3H1, C6orf89,
MAB21L4, CCER2, LY6G6C, H2AC18, CDR2, APOA2, TMA16, SUN3, TRIM23, PPP1R3C, TEX2, MGMT, IGFL4, ABCA2, SIN3B, RBIS, KRTAP10-12, GNAT2, UBOX5, GPRC5C, BCAS1, CRISPLD1, BSG, FDX1, KITLG,
ULBP1, CDK14, PAX2, SETD7, STARD4, TRPM8, MPV17L2, SLC39A4, UNC119B, ASIC2, AGPAT5, CD72, MARCHF1, IFNL4, CCDC198, TUBAL3, DPY19L4, UFSP2, GTF2H5, TMEM171, FOXN3, ECE1, ARF3, MCTP1, TTLL6,
SMIM12, RPS28, ZNF76, PCK1, AKAP9, SEMA3B, VNN1, GAS2L1, DNAH3, TMX2, CCDC116, EIF4G2, STRA6, HINFP, STPG2, SPRYD3, CCKBR, ZNF524, FANCI, ZMAT2, COCH, EPB41L3, TRIO, MFHAS1, AK5,
LDB1, DDX19B, RBM14, PCGF6, DSG3, TRAPPC5, DUT, BLK, ZNF287, ZNF564, ACTC1, DYNC2H1, TFPI, KCND1, CEMP1, DLG2, EBLN2, ALDH1A2, MKRN2, NCDN, AIF1, SH2D5, TECR, NR1H2, SHH,
DNAJB1, PRSS27, NECTIN3, ADGRG1, CMTM6, COL6A5, XKR4, EXOC3L1, SLC22A17, ATP6V1G1, SS18L2, MFN1, AQP9, TEDC2, PCDHB8, HSPB2, IFIT5, DMD, TMCO4, UTP20, ZKSCAN4, SORBS1, AP1AR, POLA2, DGAT2,
PRMT9, CCAR1, CFAP70, LTK, RAB17, ANKRD24, IFT22, CREB3L3, RPA2, RUFY4, PACS1, PCDHB15, ANXA5, MKNK1, CBX8, TIGD6, RNF144B, BRD3OS, PFAS, STARD8, SLC38A6, PLA2G12A, PPP2R2A, FBXO30, MEST,
ZNF624, CENPW, TNF, P2RX5, RPL38, SHISA4, ZNF347, PAEP, NEK11, DHRS13, CNGA4, PNMA8A, TNNI3K, FAM234B, ABHD17A, SLC4A3, SLC24A5, LRP2BP, COX6A1, PPFIBP1, NR2C1, EIF2AK4, DUSP22, PSMB10, SAAL1,
CPT1A, TRMT5, CHCHD1, ZIC4, BAZ1B, TNS1, MON1A, ZXDC, TRUB2, FAHD1, VASH1, XPR1, NR2C2, IGSF23, MISP3, CDNF, STK17A, CACFD1, ASPH, MED24, OPRL1, QPRT, CBX2, GPALPP1, NFU1,
CHKB, EIF2AK1, PI4KA, SRXN1, EPHA10, ZNF224, HMGXB3, GANC, SPACA4, NQO1, TSHZ1, EPGN, ITFG2, SACK1D, PRDM1, PDE4D, ASTE1, NOL8, DESI2, CD81, NDUFA3, AGRN, YLPM1, CES1, DEF8,
PDZD8, RCC2, MMP11, ZSCAN16, TRAPPC11, PSMG4, KAT2A, ZNF197, DCUN1D2, ZNF480, CRACR2B, BAD, ARID1A, LENG1, TAL1, IGFBP5, AASS, NIPSNAP3A, BRCA2, NFKBIB, STT3A, GPR17, GMFG, KCTD8, POMGNT1,
PRICKLE4, ANKRD16, ZNF717, UBAP2L, OLFM2, EXD2, PGM2L1, PRAME, TEX10, CD55, C6orf118, SYNJ2, MCTP2, TMT1A, NAGPA, YIPF7, CC2D2B, PACS2, CEACAM1, DMWD, OR9G4, LRRIQ1, SLC22A31, CTNNAL1, CBLB,
RELCH, MAP7D1, TBX20, ZNF732, SCAF4, OARD1, SLC39A7, TMUB1, NAA35, MST1, ZNF423, HGSNAT, TECTB, NRGN, ZNF28, CNRIP1, KNG1, MSMP, TMED6, TRGJ1, PRKDC, TNNC2, ZNF565, TOMM20L, PARP10,
SPTY2D1, HLTF, PLA1A, MYO18B, PAPSS2, CER1, DENND6B, IL17RE, PLK1, KIF1A, LENG8, EIF2A, SMCO1, MMP7, CATSPERB, C19orf44, CHUK, SF3B5, ASB4, FAF1, ACADSB, MIS12, FNDC1, KLF3, TBC1D32,
GABRP, PIK3IP1, TSGA10, RANGRF, TMEM71, MAF1, SLC6A3, DOC2B, CXCL8, MSS51, LRP3, RPTOR, LRRC1, LOC645967, ISM2, H2BC15, ZSCAN23, FAM117B, TEX19, IL17B, TRIM27, TBC1D24, ZNF736, L3MBTL3, CCDC190,
FAM228B, ITPR2, ABCC2, NSA2, MED14, SLC6A2, GOLPH3L, PANK4, OSER1, EMILIN1, RB1, MZT2B, ZNF672, TNFRSF21, C4orf33, C9orf40, NOC2L, ARL8A, CETN1, BHMT, DNPH1, FNIP2, KLHL4, C15orf62, OAZ1,
STX10, RGN, EPHB3, ECM2, CCDC174, CALHM4, UCP3, FKBP10, HEPACAM, KLC1, HMG20A, C1orf115, PDPN, KYAT1, TGOLN2, LRRC8A, RTBDN, SEMA4G, TGFBR1, UBE3A, ENKUR, C6, GLYR1, SPATA2, ACTR1A,
P2RY2, TACO1, ATAD5, H2BC14, SH3RF1, LRRFIP2, SLC38A1, SNCG, EXOC6, SHISA9, ZNRF3, B4GALT6, UBE2G2, ASCC1, ZNF551, LMCD1, KCNK5, SPI1, ARHGAP29, UBE3D, GALNT7, TELO2, HNF4A, EPOP, TLX3,
ITIH3, SGK3, MRPL27, PTPN7, SNPH, GPHRB, DPEP2, NEDD4, KLF1, RPRM, WNT9A, CACNA1C, GTF2H4, FABP1, MUC17, LRRC31, ZNF555, NEDD8-MDP1, MAGEB2, VAMP2, EGFLAM, NCR3LG1, BEND6, BLOC1S2, SPATA18,
R3HDM4, ZNF23, TMEM132E, RPL5, THEM6, FMNL1, MUC3A, RASGRF2, SLC37A3, SLC9B2, GEMIN7, HERC5, CDC27, GLCCI1, ZZZ3, SOHLH2, ERFL, MRPL52, DEPDC4, PJVK, SGSM2, HTD2, RPS27, KDM5B, CHRM1,
TRIM16, MLPH, BBS2, MINDY4B, C3orf18, ATAD2B, ZNF77, FAS, COL11A1, MKKS, PNKP, ZNF878, ACHE, HSPA1A, GTF2B, UNC5B, PDE1C, CYB5D2, S100A7P3, PSKH2, ATP10D, KHDC1, TTC31, NAT1, LOC102723971,
VEZF1, TMC1, MBLAC1, PHOSPHO1, TFF1, RASA1, SEC61B, NUTM1, NFATC2, ZNF311, DHRS4L2, PTER, FAM124A, OBI1, C1GALT1C1, DEFB1, ZNF496, RER1, ZNRF2, MAD1L1, NR2E1, WASF1, MGAT5, PDZD11, CTNNB1,
LRGUK, YPEL5, DOCK9, TMEM43, TRPC4AP, CEMIP2, ALYREF, PPP2CB, C19orf12, RGL1, JRKL, RNF227, SEC24D, POLR1C, SPINK5, RIDA, PDXK, MCOLN1, S1PR4, DIAPH2, IGLV3-21, PDGFRB, IFITM1, MRPS23, TSHZ2,
GTF2F2, ERAP1, IL1A, GET4, GPR3, TEAD1, SCARB1, EFTUD2, SDR42E1, SIRT1, RPS6, ZC3HAV1L, USP6NL, OOSP4A, USP44, HSPA8, SCAF1, PIGX, STARD13, MNX1, NXPH3, SP100, CREB3L1, ERV3-1, RTN2,
APOL1, LIPG, HMOX1, POLI, BEX1, SLC8B1, PBX4, ZIC3, OAS1, GCC1, MYPOP, ERCC8, SMAD4, BTN3A1, ZFAND1, AP3M1, ACKR5, GDF9, PDE6C, ADAT3, RGS5, ZSWIM3, NEURL2, HMGB1, CEP70,
SYT7, PNLIP, GIN1, ZFP42, ACTL8, MCTS1, ANKRD2, GUCA1B, NICOL1, TSR3, CCDC138, CLDND2, C10orf55, TBC1D2B, UNC5A, UBXN2B, CASP7, GEMIN4, OLFM3, SLC44A3, UTP3, APOBEC1, GLDC, NPM3, UBAP1,
TBC1D20, PPP4R4, PSMD2, ACCS, PNPLA6, LHX4, CAPNS1, PDLIM7, RWDD3, ELF1, USP49, ELOVL1, ZNF276, FERRY3, CRB1, CAMTA1, LETM2, UBD, FREY1, POLR2I, KCNJ10, ELOA, ALG1L2, USP9X, UBE2D2,
SCRN1, TSPAN10, ANKRD27, BCL9L, ATP2A3, TOP6BL, KIF16B, CDC73, PRR36, SENP3, KCNIP2, SETD2, TBX21, FAM161A, OBSCN-AS1, ZNF778, NAV1, TUBA4A, CLPTM1, ERICH6B, SALL1, CFAP107, SPHK1, CUL4B, INSRR,
PIK3R1, DCANP1, PTPRCAP, PHKG1, VKORC1L1, YPEL3, MAGI2, NT5DC2, ZFHX2, ZNF205, C14orf119, SFT2D3, CKMT2, DCDC2, IFNAR2, NDUFA11, PRNT, ABLIM2, C1RL, DEDD, TSPAN33, MLST8, ESF1, VMAC, FEN1,
KANK1, SLC18A2, EIF5, TNNT1, NAA50, ANXA1, BAG4, IGF2BP1, DVL1, STRADA, OXNAD1, TSPAN17, NF2, NDUFAF5, TRIM68, BLID, TRAPPC6A, TUSC2, USP25, CEP162, APBB3, FNDC3B, MYCBP, KDM6A, CERS6,
SLC35F5, ZFP82, NIPBL, BRINP2, CFAP298, STYK1, MAPKBP1, FTH1, MTUS1, MTCP1, ADH6, STK40, RAB1B, NETO1, AGFG1, TTF1, TMED5, SLC19A3, C1orf174, BMAL2, MROH2A, RRM2, NAT2, TSKU, ZNF101,
CCDC150, THPO, MROH2B, NPTX1, FPGT, FSBP, TMEM63A, PPP1R9A, FBXL13, ANKS1A, DDIT3, HEY2, IL1RN, EID3, PPP1R3G, WDPCP, CAND2, CEP85, ACD, RNASE12, PIAS2, GDAP1L1, LSM3, SVIP, HTRA2,
EIF4G3, WIPI2, SLC12A4, HNRNPR, CDHR1, FBXO45, RCOR3, GJC3, CORIN, MAMLD1, DIPK1A, KHSRP, MZT1, RING1, ZSCAN1, CDK5R1, ZSCAN21, CEP295NL, EML5, HDDC2, C2, LGR5, AKIRIN1, HSPB9, PRSS2,
C2orf78, MARK3, EPS8L1, TEX30, POLR2K, TDP1, SUPV3L1, MFSD8, LTF, RAF1, ACTN1, ZNF234, XKR9, KCNK7, NDUFAF8, TANC2, SLC22A3, DECR1, ZMAT3, KAZN, MYO15B, GDPD5, LIME1, FITM2, NOP56,
AIDA, XPA, VTN, NECTIN2, AGFG2, HTR3B, CFAP20DC, MROH1, ZNF768, RTCB, HLA-DPB1, SART3, NOL6, MOSMO, FOXS1, ARK2N, RPS29, ZNF280A, MILR1, HYCC2, TACR1, HAUS8, TEX14, ZNF155, NPEPPS,
RASGEF1C, CLIP1, DAND5, ANKRD46, ZNF43, AASDH, GAB3, ANTXR2, SMAD7, SKIL, GPR19, GTF3C4, SPATA6, CLCNKA, MEIOC, SPATS1, NT5M, UEVLD, IL1R1, GHITM, TRIP10, EFHD1, GCN1, EIF3I, MT-ND3,
LRRC75A, PFN3, S1PR3, WDR62, SLC38A11, GCDH, POLH, MARCHF10, HOXD8, TTC9C, IFFO1, CARD19, GCNA, PRR15, SCPEP1, CFAP61, PDCD2, MTA2, PTGIR, PHTF1, ZNF827, CCNK, FGD5, CPA6, RANBP2,
GPR15LG, MRPL21, ZNF669, TRAJ22, EEF1G, PSMB6, SEMA6B, GJB1, CIAO1, ARMH2, MFAP2, TMEM87B, FAM120C, CCDC181, NUP42, COMMD5, NPPA, C12orf60, CRACR2A, EMC3, HDGFL3, ATG9B, NRG3, ZDHHC11, ADAMTS1,
TXNDC11, CYP26B1, AP3D1, DHRS12, P4HA2, CHKB-CPT1B, OR51M1, PEBP4, POLR3GL, WDR13, PROB1, KLRC4, TASOR2, PIGO, FAM53C, MLEC, PLAC8, MCMBP, SRRD, TMBIM4, TYMP, ATP6V1H, SLC35A5, MOB1B, MAIP1,
ST8SIA2, ARRDC1, DDX46, CDT1, BAMBI, RUNX2, DYRK3, RPL39L, TSC22D3, SBK1, RBM28, SELENOT, ITPRIP, EHD3, UTP18, BBOX1, FAM149B1, RAB39B, TAB1, TUBB2B, GALNT14, DNMT1, IFNAR1, HERC1, WASHC3,
JAM3, TRIM31, SCN1B, CTDP1, SPINT2, CGB7, LBR, TRUB1, NUDT15, DNAJC25-GNG10, L1CAM, PEX39, ANKRD33, CCL4, SCRN2, MAP3K19, DPF3, MYO1B, PRXL2B, LRRK2, OBSCN, YIF1B, TCAIM, OLFML3, C4BPA,
RHOC, PVRIG, ZNF782, TRMT10B, SCIMP, TBCC, NELFE, SLC36A3, TACR2, GRIP1, SHANK2, TZMP1, LAMB3, WIPF2, ARHGAP15, CKLF-CMTM1, CYYR1, CWC25, ABI3BP, CCL16, GPR176, SLC39A5, RBM19, TUSC3, AMER3,
FAM89A, BASP1, ZNF300, DHX40, USP1, C16orf46, GHR, ZNF850, ARHGAP11B, CTNNA3, BCL7B, ZNF396, CETN2, PASK, PPIC, COPZ1, KLRC4-KLRK1, CNPY4, MAGT1, KDM4B, TXN2, ZKSCAN5, MAPK1IP1L, SYNPO, RAP1GAP2,
GNA14, LRTOMT, AP1G1, WDR75, EHD2, FSTL3, RAD51D, DCN, DOC2A, STIM2, LYRM4, NKG7, MAT1A, EBF3, HMX3, SLC17A3, GNAL, SH3TC1, ZNF410, C5orf47, CCT3, RHBDL1, TMEM273, PARD3, EMC7,
SLC26A9, STX6, TCEAL8, TUBB8, C2orf81, NEUROG1, FOXA3, RBM42, FBXO16, CDH13, MAPK8IP2, KRT34, GLUD1, BHLHA9, URGCP-MRPS24, DRC12, ACBD4, HS2ST1, EXO5, C1QL4, B4GALNT1, RBM24, CST3, GLT8D2, ATP6V0D1,
SYT17, HSPA4L, C14orf93, CNOT12, MACROH2A1, YJU2B, CPT1C, FUBP3, RBM25, DNAAF5, TRMT61B, ZFC3H1, CH25H, PRR5, OASL, RNF115, DYDC1, SLC39A2, GZMH, CD2AP, RAB37, CLDN23, FA2H, LSM14A, PSMD8,
ITFG1, PLET1, ZNF354A, ADO, PILRA, ZW10, IGF2R, GPR4, CHCHD5, SLC35B1, NAV3, STOML2, FAM89B, NEUROG3, MAFA, MAGI1, PARP6, TMEM9B, HPCAL1, GBX2, PSTPIP2, C17orf113, COL1A1, ICAM2, FAM177A1,
SNX11, FGFR1OP2, CCDC50, MEFV, RNF180, FAM78A, GPT, KLHL3, TMEM129, OVOL3, FCER2, CLIC5, NUCKS1, PPA1, MT-ND1, ZNF532, CHCT1, RNF144A, DHX30, HYI, SNX21, CUX2, STAR, C11orf87, TM9SF1,
HSCB, CRYBG2, TTC36, IGLV3-12, PAK4, GORASP2, ZNF544, ARID3B, CD163L1, HIKESHI, YJU2, PCDH15, TMEM170B, TMIGD3, SMURF2, HVCN1, SNUPN, ANKRD13C-DT, SEPTIN9, SCNN1A, OTUD6B, SPATA6L, NOP14, AIPL1, C3orf86P,
GTF3C2, FADD, ATP5MF, ZNF227, CHP1, TSPO2, PRR18, STOML1, PRSS57, CNR2, PRDM15, VTCN1, PATL2, ATG4B, SYT3, SALL3, ERBB2, TRBJ2-2P, HOXA5, ZNF263, ANGPTL1, DUS3L, TAFA5, DOCK3, FHDC1,
PAFAH1B2, NDUFS8, PLEKHA2, GPC1, TBX10, ADSS2, ACTB, BLTP1, CREBRF, GALNT13, UMAD1, DENND1A, EPHX4, CTTNBP2NL, PLEKHF2, JCAD, PRKCD, KRT28, COX7C, SEPTIN11, ADORA2B, PIAS3, CHD1L, TXNDC16, NHP2

Transcription factor: JUND (JunD proto-oncogene, AP-1 transcription factor subunit)
